Relations of Saccharomyces cerevisiae CCT2 in curated interaction databases, through Pathway Commons

CCT2 interacts with AAC1 (IntAct) [PMID 19536198]; AAR2 (IntAct) [PMID 19536198]; ACO1 (IntAct) [PMID 19536198]; ARL3 (IntAct) [PMID 19536198]; ATG3 (IntAct) [PMID 19536198]; CAP2 (IntAct) [PMID 19536198]; CCR4 (IntAct) [PMID 19536198]; CCT3 (IntAct/BioGRID) [PMID 16762366, 18511909, 20600117, 21701561, 27775711]; CCT4 (IntAct/BioGRID) [PMID 16429126, 16554755, 19536198, 21701561]; CCT5 (IntAct) [PMID 16429126, 21701561]; CCT6 (IntAct/BioGRID) [PMID 16429126, 16554755, 18511909, 21701561]; CCT7 (IntAct/BioGRID) [PMID 16429126, 21701561]; CCT8 (IntAct) [PMID 16429126, 21701561]; CDC20 (IntAct/BioGRID) [PMID 11805837, 12887895]; CDC25 (IntAct) [PMID 16429126]; CDC34 (IntAct) [PMID 19536198]; CDH1 (IntAct/BioGRID) [PMID 11805837, 12887895]; DSN1 (IntAct/BioGRID) [PMID 19536198, 21107429]; ESF1 (IntAct/BioGRID) [PMID 16554755, 19536198]; FPR3 (IntAct) [PMID 19536198]; GON7 (IntAct) [PMID 19536198]; HAT1 (IntAct) [PMID 19536198]; HGH1 (IntAct) [PMID 16429126]; IDH1 (IntAct) [PMID 11805837]; IDH2 (IntAct) [PMID 11805837].
CCT2 interacts with INO80 (IntAct) [PMID 19536198]; MRPL3 (IntAct) [PMID 16429126]; MSI1 (IntAct) [PMID 19536198]; NIP7 (IntAct) [PMID 19536198]; NSG2 (IntAct) [PMID 19536198]; PEX7 (IntAct/BioGRID) [PMID 11805837]; PGK1 (IntAct) [PMID 19536198]; PLP2 (IntAct/BioGRID) [PMID 16429126, 21701561]; POP2 (IntAct) [PMID 19536198]; PRC1 (IntAct) [PMID 19536198]; PTK1 (IntAct/BioGRID) [PMID 20489023]; PWP1 (IntAct/BioGRID) [PMID 11805837]; RPL30 (IntAct) [PMID 19536198]; SEM1 (IntAct) [PMID 19536198]; SEN2 (IntAct/BioGRID) [PMID 11805837]; SPP1 (IntAct) [PMID 19536198]; SSA1 (IntAct) [PMID 19536198, 23217712]; SSA2 (IntAct) [PMID 19536198]; TAF5 (IntAct/BioGRID) [PMID 11805837, 21734642]; TCP1 (IntAct/BioGRID) [PMID 7908441, 21701561]; TOM1 (BioGRID) [PMID 27552055]; TOP2 (IntAct) [PMID 19536198]; TRA1 (IntAct) [PMID 19536198]; UTP4 (IntAct) [PMID 19536198].
CCT2 is in a complex with CCT3 (IntAct) [PMID 14681455]; CCT4 (IntAct) [PMID 14681455]; CCT5 (IntAct) [PMID 14681455]; CCT6 (IntAct) [PMID 14681455]; CCT7 (IntAct) [PMID 14681455]; CCT8 (IntAct) [PMID 14681455]; TCP1 (IntAct) [PMID 14681455].